# negative regulation of chemokine production

Organism: Gallus gallus
Source: Gene Ontology annotations
Aspect: biological process
Evidence codes: IEA electronic annotation

Any process that stops, prevents, or reduces the frequency, rate, or extent of chemokine production.

Genes annotated directly (1):
- SIGIRR (single Ig and TIR domain containing): involved in, IEA

Further genes annotated to more specific terms (4):
A0A8V0YHD2, MUL1, ARG2, C1QTNF3

Identifier: GO:0032682
Synonyms: down regulation of chemokine production; down-regulation of chemokine production; downregulation of chemokine production
Parent terms: is a negative regulation of cytokine production; is a regulation of chemokine production
Regulates: negatively regulates chemokine production
Child terms with annotated genes: negative regulation of monocyte chemotactic protein-1 production (1); negative regulation of macrophage inflammatory protein 1 alpha production (1); negative regulation of chemokine (C-C motif) ligand 4 production (1); negative regulation of chemokine (C-C motif) ligand 5 production (2); negative regulation of chemokine (C-X-C motif) ligand 2 production (1)
